Organism: Xenopus tropicalis
Source: Gene Ontology annotations
Aspect: molecular function
Evidence codes: IBA biological aspect of ancestor; IEA electronic annotation

Genes annotated directly (3):
- por (P450 (cytochrome) oxidoreductase): enables, IEA; IBA
- ndor1 (NADPH dependent diflavin oxidoreductase 1): enables, IEA; IBA
- ppcdc (phosphopantothenoylcysteine decarboxylase): enables, IBA

Genes annotated directly: enables, IEA (9):
hao1, hao2, mtrr, ndufv1, nos1, nos2, nos3, pnpo, tyw1

GO term: FMN binding
Binding to flavin mono nucleotide. Flavin mono nucleotide (FMN) is the coenzyme or the prosthetic group of various flavoprotein oxidoreductase enzymes.
Identifier: GO:0010181
Synonyms: flavin mononucleotide binding
Parent terms: is a ribonucleotide binding; is a anion binding
